Disease: Cone Dystrophy
Species: Homo sapiens
Database: DisGeNET, all sources
UMLS: C0730290
Class: Disease or Syndrome

Score 0.3 or more (1):
- POMZP3 (POM121 and ZP3 fusion)

Score 0.1 to 0.3 (19):
RPGR CNGA3 GUCY2D PRPH2 PDE6H ABCA4 BBS2 CFAP410 GUCA1A RAB28 ABHD12 CNNM4 CABP4 NMNAT1 SRD5A3 PITPNM3 ARL6 BBS5 CERKL

Score below 0.1, mostly text-mined (28):
KCNV2 ERG RDH5 POC1B COG4 CNGB3 ARR3 ARRB1 COD2 OPN1MW GNAT2 GNB3 GNGT2 GUCA1B IL2RG PDE6C PRPH OPN1LW RLBP1 TSPAN7 TST TTLL5 AIPL1 VAX2 NYX
CDHR1 CACNA2D4 RP1L1
